# Cellular immunodeficiency

Organism: Homo sapiens
Source: Human Phenotype Ontology gene annotations

An immunodeficiency characterized by defective cell-mediated immunity or humoral immunity.

Genes with this phenotype in their diseases (29):
- NOP10 (NOP10 ribonucleoprotein): Dyskeratosis congenita (ORPHA:1775, frequent)
- WRAP53 (WD repeat containing antisense to TP53): Dyskeratosis congenita (ORPHA:1775, frequent)
- TERT (telomerase reverse transcriptase): Dyskeratosis congenita (ORPHA:1775, frequent)
- EP300 (EP300 lysine acetyltransferase): Rubinstein-Taybi syndrome due to EP300 haploinsufficiency (ORPHA:353284, very rare)
- DNMT3B (DNA methyltransferase 3 beta): ICF syndrome (ORPHA:2268, frequent)
- HELLS (helicase, lymphoid specific): ICF syndrome (ORPHA:2268, frequent)
- TBCE (tubulin folding cofactor E): Sanjad-Sakati syndrome (ORPHA:2323, occasional)
- CTC1 (CST telomere replication complex component 1): Dyskeratosis congenita (ORPHA:1775, frequent)
- DKC1 (dyskerin pseudouridine synthase 1): Dyskeratosis congenita (ORPHA:1775, frequent)
- ATM (ATM serine/threonine kinase): Ataxia-telangiectasia (ORPHA:100, very frequent)
- CREBBP (CREB binding lysine acetyltransferase): Rubinstein-Taybi syndrome due to 16p13.3 microdeletion (ORPHA:353281, very rare); Rubinstein-Taybi syndrome due to CREBBP mutations (ORPHA:353277, very rare)
- EPG5 (ectopic P-granules 5 autophagy tethering factor): Vici syndrome (ORPHA:1493, very frequent)
- CDCA7 (cell division cycle associated 7): ICF syndrome (ORPHA:2268, frequent)
- USB1 (U6 snRNA biogenesis phosphodiesterase 1): Dyskeratosis congenita (ORPHA:1775, frequent)
- FOXN1 (forkhead box N1): T-cell immunodeficiency with thymic aplasia (ORPHA:83471, very frequent)
- TINF2 (TERF1 interacting nuclear factor 2): Dyskeratosis congenita (ORPHA:1775, frequent)
- TERC (telomerase RNA component): Dyskeratosis congenita (ORPHA:1775, frequent)
- ACD (ACD shelterin complex subunit and telomerase recruitment factor): Dyskeratosis congenita (ORPHA:1775, frequent)
- RTEL1 (regulator of telomere elongation helicase 1): Dyskeratosis congenita (ORPHA:1775, frequent)
- TYMS (thymidylate synthetase): Dyskeratosis congenita (ORPHA:1775, frequent)
- AK2 (adenylate kinase 2): Reticular dysgenesis (ORPHA:33355, very frequent)
- ZBTB24 (zinc finger and BTB domain containing 24): ICF syndrome (ORPHA:2268, frequent)
- RMRP (RNA component of mitochondrial RNA processing endoribonuclease): cartilage-hair hypoplasia (OMIM:250250)
- PTEN (phosphatase and tensin homolog): Cowden syndrome (ORPHA:201, occasional)
- ACP5 (acid phosphatase 5, tartrate resistant): Spondyloenchondrodysplasia with immune dysregulation (OMIM:607944)
- PARN (poly(A)-specific ribonuclease): Dyskeratosis congenita (ORPHA:1775, frequent)
- NPM1 (nucleophosmin 1): Dyskeratosis congenita (ORPHA:1775, frequent)
- NHP2 (NHP2 ribonucleoprotein): Dyskeratosis congenita (ORPHA:1775, frequent)
- UHRF1 (ubiquitin like with PHD and ring finger domains 1): ICF syndrome (ORPHA:2268, frequent)

Further genes annotated to more specific terms (8):
- ADA (adenosine deaminase)
- EXTL3 (exostosin like glycosyltransferase 3)
- FRAS1 (Fraser extracellular matrix complex subunit 1)
- IL2RG (interleukin 2 receptor subunit gamma)
- JAK3 (Janus kinase 3)
- RAG1 (recombination activating 1)
- RAG2 (recombination activating 2)
- SMARCAL1 (SNF2 related chromatin remodeling annealing helicase 1)

Identifier: HP:0005374
Parent terms: is a Immunodeficiency
Child terms with annotated genes: Severe T-cell immunodeficiency (9)
